SRC3_Wu (NCOA3)
Homo sapiens, Harmonizome dataset NURSA Protein Complexes

Set type: protein complex
Association: protein-protein complex associations by identification of protein in complex recovered using IP-MS
Measurement: protein complex by immuno-precipitation followed by mass spectrometry

Genes (215):
ACTA2, ACTG1, ACTL6A, ALYREF, ATP5F1B, AURKB, AZGP1, BAG3, BCAS2, BHLHE40, BLM, CALML3, CCAR2, CCT2, CCT3, CCT6A, CCT8, CEP170, CHD4, CHSY3, CHTOP, CKAP5, CKM, CLASP1, CLASP2,
CLIP1, CLTC, COIL, CPSF1, DDX17, DDX21, DDX3X, DDX5, DHX15, DIDO1, DKC1, DNAJA1, DNAJB11, DNM2, DYNC1LI1, EEF1A1, EEF1D, EIF2S1, EIF4A2, EIF4G1, ELF2, EPRS1, EWSR1, FEN1, FGA,
FIP1L1, FNBP4, FOXK2, FUBP3, GATAD2A, GLYR1, GTF3C1, GTF3C5, GTSE1, H1-2, HCFC1, HDAC2, HDLBP, HNRNPA1, HNRNPD, HNRNPK, HNRNPM, HNRNPU, HRNR, HSP90AA1, HSP90AB1, HSPA1B, HSPA1L, HSPA5, HSPA6,
HSPA8, HSPA9, HSPB1, HSPD1, IARS1, ILF3, INF2, INO80E, JUNB, KARS1, KIF14, KIF23, KIF2C, KIFC1, KPNB1, LIN54, LMNA, LUC7L2, LUZP1, MAD1L1, MAGED2, MAP7, MATR3, MFSD8, MKI67,
MTA2, MUM1, MYH1, MYH2, MYH4, MYH6, MYH7, MYL3, MYL4, NCAPD3, NCOA3, NDEL1, NFATC2IP, NFRKB, NOP2, NOP9, NPM1, NR1H2, NUMA1, NUP153, NUP214, PCBP1, PCBP2, PCBP3, PFKL,
PLIN3, PNO1, POLDIP3, POLR2E, PRC1, PRDX1, PRPF3, PTBP1, PUF60, QKI, RACGAP1, RANBP9, RANGAP1, RARS1, RAVER1, RBM14, RBM33, RBM39, RBMXL1, RCOR1, RFC2, RFC4, RFX5, RIF1, RPL11,
RPL19, RPL24, RPL29, RPL4, RPL6, RPL7A, RPLP0, RPRD2, RPS3, RRM2, RRN3, RRP12, RRP1B, RUVBL2, RXRA, RXRB, SAP30BP, SBNO1, SCAF8, SEC16A, SEPTIN2, SEPTIN9, SFPQ, SH2D3C, SIN3A,
SLTM, SMARCB1, SMARCC2, SMC1A, SPAG5, SPTBN1, SQSTM1, SRP72, SRRM2, TAF10, TAF15, TAF6, TAF9, TANC1, TARDBP, TBC1D10C, TBC1D15, TCOF1, TERF2, TERF2IP, TFIP11, TMPO, TOP2A, TPR, TRIP13,
TTF2, TUBA1C, TUBB, TUBB2B, TUBB3, TUBB4B, UTP18, VIM, VPS52, WDR36, YBX1, YWHAG, ZFP91, ZNF219, ZNF687
